Organism: Homo sapiens
Source: Harmonizome dataset HPO Gene-Disease Associations
Set type: phenotype
Association: gene-phenotype associations by mapping disease genes to disease phenotypes
Measurement: association by data aggregation

Genes (16):
- ADAMTS2 (ADAM metallopeptidase with thrombospondin type 1 motif 2)
- ATP7A (ATPase copper transporting alpha)
- PEX14 (peroxisomal biogenesis factor 14)
- CTSK (cathepsin K)
- MED12 (mediator complex subunit 12)
- SEC23A (SEC23 homolog A, COPII component)
- BANF1 (barrier to autointegration nuclear assembly factor 1)
- ASPA (aspartoacylase)
- TBCE (tubulin folding cofactor E)
- RUNX2 (RUNX family transcription factor 2)
- PEX19 (peroxisomal biogenesis factor 19)
- MMP2 (matrix metallopeptidase 2)
- RPS6KA3 (ribosomal protein S6 kinase A3)
- FLNA (filamin A)
- FAM111A (FAM111 trypsin like peptidase A)
- AMER1 (APC membrane recruitment protein 1)

Gene list: delayed closure of the anterior fontanelle
A delay in closure (ossification) of the anterior fontanelle, which generally undergoes closure around the 18th month of life. (Human Phenotype Ontology, HP_0001476)
Link: http://compbio.charite.de/hpoweb/showterm?id=HP:0001476
